Set: atp13a2
Organism: Homo sapiens
Source: Harmonizome dataset GeneRIF Biological Term Annotations
Set type: biological term
Association: gene-biological term associations from literature-supported statements describing functions of genes
Measurement: association by literature curation
ATPase type 13A2. This gene encodes a member of the P5 subfamily of ATPases which transports inorganic cations as well as other substrates. Mutations in this gene are associated with Kufor-Rakeb syndrome (KRS), also referred to as Parkinson disease 9. Multiple transcript variants encoding different isoforms have been found for this gene.[provided by RefSeq, Nov 2008] (NCBI Entrez Gene Database, 23400)

Genes (3):
GIGYF2 ATP13A2 SNCA
